NACC2 (NACC family member 2)
Homo sapiens, ChEA3 tissue library, liver

Content: genes co-expressed with the factor in samples of this tissue

Co-expressed genes (300):
RP11-603B24.2, ZC3H7B, PDXK, FOXK1, CDC42BPB, NACC1, ANKRD52, DNAJC5, SEC16A, TRAF3, TMEM250, FAM186B, KIAA0930, PCNX3, AC090094.1, PKD1, GATAD2A, RPTOR, SBF1, GNA12, EIF4G1, KIF1C, INTS1, GCN1, TSSK5P,
RBM15B, PCDHB12, PLEKHM2, POLR1A, PRPF8, TRIM62, NTN3, MLLT1, TMTC1, SETD1B, IRAK1, CAMSAP1, NCOR2, FAM168B, SENP3, LONP1, ABL1, GPR107, CTC-281F24.5, URB1, PLEC, KIF7, PTPRS, CBX6, RASGEF1C,
STXBP1, HCFC1, HSD17B1P1, VARS1, CENPB, UBQLN4P1, ZXDA, EVI5L, GJD3, HIRA, MICALL1, LRP1, TXLNA, VPS18, UCK2, TRAF7, ABCC1, MAP4, DHX37, CLUH, RAD51L3-RFFL, PTPRU, AL034550.1, SCAF1, ARHGAP39,
DHX33, DYNC1H1, RRP1B, NPLOC4, MATN4, ENTR1, TATDN2, LINC02693, HMGXB3, USP5, POLR3H, RPL6P27, SETD1A, P2RX6, USP22, CDK5R2, HTT, DPP9, FXR2, ANKFY1, MYBBP1A, EXTL3, ADGRB2, MTOR, HIPK2,
MYO1C, EIF3B, RP11-47G11.2, HSD17B1, MAPKAP1, PGAM5, TBC1D9B, RAPGEF1, RP1-317E23.6, TTL, CAD, SH3GL1, IKBKGP1, ADCY3, SF3A1, PSKH1, TBC1D16, SPTAN1, RP11-241F15.10, GPR156, GTF3C1, TWNK, ANAPC2, MAP7D1, GMEB2,
GRIN2D, DNAAF5, POLR2A, UBN1, ZZEF1, AP3D1, UPF1, RABL6, PSMD3, IL6STP1, UBE4B, PIP5K1C, PPP1R42, KIRREL1, PRRC2A, RGP1, LARP1, FLNA, NELFB, RP11-340I6.6, SKI, ZNF598, APC2, HCN2, RP11-488C13.1,
DCTN1, BCAR3, PRPF19, CA15P2, CRTC1, PRRC2B, NOL6, KCTD2, LRRC59, CTD-2666L21.3, AC136616.1, SLC25A38P1, MGAT5B, RP11-347H15.2, EFCAB14P1, ATP1B3P1, RP3-472M2.2, QSOX2, AC126365.1, CHTF8P1, FKBP4P2, BRD7P2, HIGD1AP18, SEPHS1P4, SLC31A1P1,
RBM17P1, TP53TG5, SAP18P2, RP11-958N24.1, NDOR1, RPL9P28, GPRIN1, DOCK11P1, RTN3P1, ABC13-47656900H15.1, ACTG1P22, CNOT6LP1, CBX2, RPL7P21, AC005822.1, ITPRIPL2, PPP1R26, RAB35, MIEF1, NUP188, SNX12, RP11-82K18.2, POLR3A, MYPN, YKT6,
GNA11, LETM1, PSMD5, SNAPC4, FHP1, GXYLT1P6, TOR4A, FAM171A2, HNRNPA1P12, PSAP, NCS1, HDLBP, DPY19L2P5, EEF1A1P2, RPS10P3, KRT81, TCAF1P1, SEPTIN9, CIZ1, HS6ST1P1, MTX1LP, GLI2, HPCAL1, FGD1, PFAS,
DLG5, SOCS7, IP6K1, ATF4P4, SPHAR, WSB2, PITPNM1, FSCN1, FIBCD1, SMCR8, FBXL18, UBE3C, L1CAM, NF2, GPC1, CSPG4, SNRNP200, TPI1P3, SLC4A2, LHX5, RP1-290F12.3, ARF3, PIK3R2, AREL1, NCKAP5L,
MEGF8, AC090602.2, RPS6KA4, PPP1R3F, TRIM28, CDC25B, RP3-514P16.1, GPSM1, NIBAN2, ANKRD13B, LRFN4, RP11-565P22.6, KLHL36, ZNF746, RPL12P16, CYCSP6, SAMD15, NCDN, GRIN2C, GOLGA3, QRFP, DMRTA2, SHISAL1, DDX10P2, RP11-428O23.1,
IGF2R, IPO4, HOATZ, PPP1R37, ULK1, ZNF777, FAM120A2P, TRRAP, SNAPC2, RP1-85D24.1, BARHL1, PLXNA1, CHPF2, ZNF282, CDKN2A, RP11-546B8.6, ZMYND19, TKT, PPAN-P2RY11, FYCO1, CEP170B, KHSRP, HSP90AA2P, TAOK2, MAP3K10
